Organism: Mus musculus (genes given as human orthologs)
Source: Harmonizome dataset MPO Gene-Phenotype Associations
Set type: phenotype
Association: gene-phenotype associations from phenotyping studies of knockout mice
Measurement: association by various assays depending on phenotype

Genes (16):
BMPR1B CSF1R CSF2 NHLH2 LEP NOS3 SCD GHR NR2F2 FSHR ADCYAP1R1 AKR1C3 IL2RG UBE2Q1 DRD2 NOS2

Gene set: prolonged diestrus
increase in the length of the diestrous phase of the estrous cycle in female animals (Mammalian Phenotype Ontology, MP_0009011)
Link: http://www.informatics.jax.org/searches/Phat.cgi?id=MP:0009011
